# protein-malonyllysine demalonylase activity

Organism: Mus musculus
Source: Gene Ontology annotations
Aspect: molecular function
Evidence codes: IBA biological aspect of ancestor; IDA direct assay; IEA electronic annotation; IMP mutant phenotype; ISO sequence orthology

Catalysis of the reaction: N(6)-malonyl-L-lysyl-[protein] + NAD+ + H2O = 2''-O-malonyl-ADP-D-ribose + nicotinamide + L-lysyl-[protein].

Genes annotated directly (1):
- Sirt5 (sirtuin 5): enables, IMP PMID:21908771; IDA PMID:24703693; IEA; IBA; 1 more

Identifier: GO:0036054
Synonyms: peptidyl-malonyllysine demalonylase activity; protein lysine demalonylation activity; protein malonyl lysine demalonylation activity
Parent terms: is a hydrolase activity, acting on carbon-nitrogen (but not peptide) bonds, in linear amides; is a catalytic activity, acting on a protein
